Organism: Homo sapiens
Source: Enrichr library Rummagene signatures
Set type: gene sets mined from supplementary tables of open-access papers
Resource: https://rummagene.com/

Labelled up (412):
GAL, CENPW, ANGPT1, LCN2, GPX7, FOXM1, NMB, TMPRSS3, MRAS, PNMA8A, PAQR8, LBR, MELTF, IRX1, ANXA1, MAML2, CENPV, TLCD3A, KCNQ4, BAG2, TMEM158, SACS, KLHL21, ART3, HEY2,
DOK5, CDKN2C, MAP2, MFGE8, PTCH1, MTHFD1L, ECHDC3, GABRP, FXYD6P3, HSPA4L, TET1, ELF5, RYR1, LY6D, FSCN1, DEK, VXN, SERPINE2, RGS2, SLC6A14, L3MBTL4, KCTD14, TRIM2, ID4, RAB7B,
NCK1, GNA15, CTSL, DSG3, BEX2, LOXL4, RAVER2, CYYR1, CNTNAP3B, FRZB, FMO2, MARCO, DNAJC6, CBR1, SLC9A6, NES, EHBP1, ITGA9, TARBP1, SDC2, ECHDC1, HYCC1, TCF7L1, CBS, TMEM231,
CHODL, BOC, RAD51AP1, SERPINB5, DIPK2A, PRSS21, UCHL1, CHST3, STOX2, ANKRD35, MUC16, PGBD5, PLEKHB1, FAM89A, LY6K, NRTN, KRT5, LARP6, LEMD1, WIF1, RGCC, FBL, SLC43A3, PLEKHG4, CALB2,
PRICKLE1, IMPA2, SOX6, LGR6, MMP12, FOXQ1, TTYH1, GJB3, BEND7, CAPN6, GCNT2, DSC3, STAC, AGPAT5, FZD8, PPARA, DSC2, NUDT10, PUM3, CMTM7, CTSV, DZIP1, PTPN14, TSPYL5, SOX8,
NDRG1, TYMS, RTP4, LY75, BMP2, PM20D2, RRAGD, SLC16A1, TP53BP2, IGF2BP2, MSLN, VGLL1, PKDCC, PAM, B3GNT5, FABP5, BEX1, RASD2, CNTNAP3C, ROPN1B, FOXG1, DSG1, DIAPH2, RUNX3, CA6,
ME2, SFT2D2, RIOK1, PKP1, ROPN1, GLIPR2, FOXC1, CFL2, ANP32E, CDH19, VSNL1, EGFR, CRYAB, PRSS16, PLAGL1, NUF2, KRT17, WWTR1, TMEM71, ASB13, UTP25, TMEM139, KLHL15, CDCA7, PTGS2,
FABP5P3, MOCOS, ATL2, OCA2, NDRG2, NMT2, ADGRA3, POLR1E, MID1, IL17RB, OGFRL1, MOXD1, PLS3, DGAT2, ZNF521, NFE2L3, GJB6, NFIB, LY75-CD302, CNKSR3, COL9A3, KRT16, UGT8, NUDT11, PFN2,
TMEM100, TUBB6, CRISPLD1, SIX3, AKAP7, KCNK5, MIA, MED30, SESN3, TIAM2, TAF4B, SCARB1, PDE9A, DLX5, ELOVL4, TTC22, PELI1, FJX1, SHC4, ARHGAP21, LRP6, VASH2, CDK18, RNF150, S100A1,
GLS, PRKD3, PLEKHG1, ENO2, MICALL1, PMAIP1, SLC39A14, CRABP1, CDK6, SCRG1, DMD, TLR1, TF, SOX10, FZD7, RGMA, ITGB8, ZIC1, FOXC2, PHLPP1, ARHGEF9, PTPRZ1, IL12RB2, ACTG2, KIT,
PLA2G4A, CPQ, SH3BP5, GJC1, FAM107A, ARL9, PABPC4L, IL27RA, KCTD9, IL1R2, KHDRBS3, ZNF462, RASGRP1, CLIP4, MSN, KLK6, MESP1, NFIX, DPYSL2, GSTP1, CCDC82, FAM216A, KIF1B, KLK7, LAMP3,
FAM135A, SLC26A2, PPP1R14A, ALKAL2, ODC1, CAND2, CDCA2, ADGRG2, ODAM, PTX3, PBK, AMD1, PSIP1, CHI3L1, FOXD1, LPIN1, CYP39A1, QPCT, KRTCAP3, KANK4, COL27A1, MAOB, ATP6V1C2, DEPDC7, DRC9,
PHLDA1, IRAK1, FABP7, PROM1, HRCT1, DSG2, HORMAD1, MMP7, PLCE1, GSPT2, YBX3, FAM171A1, HAPLN3, EN1, SLAIN1, COL2A1, EMP1, WFDC2, TRIM29, FERMT1, PPP1R14C, DNER, CDKN2A, BMAL2, CNTNAP3,
SOSTDC1, OSR1, ADORA2B, MBOAT1, IGF2BP3, KLK5, RNF182, EPB41L2, PLCG2, SLC25A37, YOD1, P3H2, NDC80, BCL11A, PAPSS1, VANGL2, TM4SF1, COQ8A, HLA-DOB, NPR3, FCGBP, FXYD6, DDIT4L, TBX19, DMAC1,
SERPINA3, PCOLCE2, KLF5, PCSK6, PLOD2, SIK1, COTL1, SGCB, LDHB, TMEM117, SGCE, TMEM38B, SYNM, LYN, GPR161, CHST2, THNSL1, HACD1, KLK10, CYP26B1, FMNL2, SFRP1, S100A2, ST6GALNAC5, DENND2B,
CD109, KCNN4, ST8SIA1, AKT3, TSPAN33, SERPINB2, KRT15, S100B, RAB23, RCAN1, CHRM3, FOLR1, ADGRL2, NPY1R, TMSB15A, LAMC2, BTG3, KRT23, MOB3B, TMEM200C, TGFBR3, TFCP2L1, CXCL16, TUSC3, CHPT1,
NXN, NAB1, KIF18B, WNK3, MBP, ELAVL2, FRMD3, ST3GAL6, SPIB, GPM6B, SLC27A6, IGF1R

Gene list: PMC3781103-pone.0074993.s007.xlsx-TNBC Vs HER-2 Ve Up-Unnamed 4
Study: PMC3781103
